Organism: Homo sapiens
Source: DisGeNET, all sources
Class: Mental or Behavioral Dysfunction

Score 0.3 or more (2):
DNAAF4, CEP63

Score 0.1 to 0.3 (2):
- KIAA0319 (KIAA0319)
- DCDC2 (doublecortin domain containing 2)

Score below 0.1, mostly text-mined (29):
ROBO1, DYX8, GCFC2, KIAA0319L, ADCY9, NCAN, CYP19A1, DRD2, ESR2, GRIN2B, NHLH1, RRAS, S100B, SLC6A3, TPT1, FGF18, CDK5R1, DOCK4, PTGES3, TMED10, DIP2A, CNTNAP2, PCDH11X, NAGPA, ACOT13,
GNPTAB, FOXP2, TMED10P1, H3P17

Disease: Developmental reading disorder
UMLS: C0920296
